Organism: Saccharomyces cerevisiae S288C
Source: Gene Ontology annotations
Aspect: biological process
Evidence codes: IEA electronic annotation

Genes annotated directly: involved in, IEA (4):
AGC1, ODC1, ODC2, AVT6

GO term: L-aspartate transmembrane transport
The directed movement of L-aspartate across a membrane by means of some agent such as a transporter or a pore.
Identifier: GO:0070778
Parent terms: is a aspartate transmembrane transport; is a L-alpha-amino acid transmembrane transport
